# Squamous Cell Carcinoma, Skin or Unspecific

Organism: Homo sapiens
Source: miEAA, HMDD precursor

microRNAs (31):
- hsa-mir-124-1
- hsa-mir-124-2
- hsa-mir-125b-1
- hsa-mir-125b-2
- hsa-mir-135b
- hsa-mir-140
- hsa-mir-145
- hsa-mir-148a
- hsa-mir-154
- hsa-mir-15b
- hsa-mir-181a-2
- hsa-mir-186
- hsa-mir-193b
- hsa-mir-203a
- hsa-mir-204
- hsa-mir-205
- hsa-mir-20a
- hsa-mir-21
- hsa-mir-214
- hsa-mir-222
- hsa-mir-27a
- hsa-mir-30a
- hsa-mir-31
- hsa-mir-34a
- hsa-mir-361
- hsa-mir-365a
- hsa-mir-378a
- hsa-mir-421
- hsa-mir-424
- hsa-mir-490
- hsa-mir-766
